# mucin core 1 and core 2 O-glycosylation

Organism: Homo sapiens
Source: HumanCyc, ConsensusPathDB

Genes (29):
- B3GNT3 (UDP-GlcNAc:betaGal beta-1,3-N-acetylglucosaminyltransferase 3)
- C1GALT1 (core 1 synthase, glycoprotein-N-acetylgalactosamine 3-beta-galactosyltransferase 1)
- GALNT1 (polypeptide N-acetylgalactosaminyltransferase 1)
- GALNT10 (polypeptide N-acetylgalactosaminyltransferase 10)
- GALNT11 (polypeptide N-acetylgalactosaminyltransferase 11)
- GALNT12 (polypeptide N-acetylgalactosaminyltransferase 12)
- GALNT13 (polypeptide N-acetylgalactosaminyltransferase 13)
- GALNT14 (polypeptide N-acetylgalactosaminyltransferase 14)
- GALNT15 (polypeptide N-acetylgalactosaminyltransferase 15)
- GALNT16 (polypeptide N-acetylgalactosaminyltransferase 16)
- GALNT17 (polypeptide N-acetylgalactosaminyltransferase 17)
- GALNT18 (polypeptide N-acetylgalactosaminyltransferase 18)
- GALNT2 (polypeptide N-acetylgalactosaminyltransferase 2)
- GALNT3 (polypeptide N-acetylgalactosaminyltransferase 3)
- GALNT4 (polypeptide N-acetylgalactosaminyltransferase 4)
- GALNT5 (polypeptide N-acetylgalactosaminyltransferase 5)
- GALNT6 (polypeptide N-acetylgalactosaminyltransferase 6)
- GALNT7 (polypeptide N-acetylgalactosaminyltransferase 7)
- GALNT8 (polypeptide N-acetylgalactosaminyltransferase 8)
- GALNT9 (polypeptide N-acetylgalactosaminyltransferase 9)
- GALNTL6 (polypeptide N-acetylgalactosaminyltransferase like 6)
- GCNT1 (glucosaminyl (N-acetyl) transferase 1)
- GCNT3 (glucosaminyl (N-acetyl) transferase 3, mucin type)
- GCNT4 (glucosaminyl (N-acetyl) transferase 4)
- GCNT7 (glucosaminyl (N-acetyl) transferase family member 7)
- POC1B-GALNT4 (POC1B-GALNT4 readthrough)
- ST3GAL1 (ST3 beta-galactoside alpha-2,3-sialyltransferase 1)
- ST3GAL2 (ST3 beta-galactoside alpha-2,3-sialyltransferase 2)
- ST3GAL4 (ST3 beta-galactoside alpha-2,3-sialyltransferase 4)
